PMC8346571-41467 2021 25105 MOESM7 ESM.xlsx-m6Am up-Unnamed 3
Homo sapiens, Enrichr library Rummagene signatures

Study: PMC8346571
Set type: gene sets mined from supplementary tables of open-access papers
Resource: https://rummagene.com/

Labelled up (354):
DNAJC21, PNN, LIG1, BMP6, NFATC4, CHD2, ABHD18, PARP4, DUSP18, OGA, CDIPT, ZGPAT, USP11, HEY1, POLR3GL, DDX41, RIBC1, PTPRG, LONP1, YY1, STYXL1, NAA30, NFATC2IP, PNP, FBXO25,
ENOX2, AARS1, SFXN1, RNF103, IMPA2, KATNA1, RNF139, NME7, SPAG7, JARID2, NEK2, H4C3, THOC2, S100A10, STC2, BARHL2, APOBEC3G, KLC1, CD151, NAMPT, YBX1, SIN3A, H4C11, PPIL3, CPSF6,
GTF3C2, KIAA0586, CUL4B, ALKBH3, TOR1A, ALG2, SRSF1, CLASP1, H4C4, CHMP3, PPP1R12A, ZWILCH, HERC3, SC5D, KIFBP, TSHZ1, DSE, ZNF566, KDM2B, HDAC8, RSRC2, PPP4R3A, EXOC5, UBE2H, VPS16,
BHLHE40, S100A13, CERT1, H4C12, H4C1, MTFR2, AEBP2, COX11, CCDC14, SLC68A1, PAICS, TSLIG1, VAMP1, SRSF7, BSDC1, AHSA1, SLC2A1, PRPF40A, TRAPPC8, DNAJC2, FAM8A1, SETD4, FAM91A1, ECHDC1, ALDH3A2,
TBCK, NPAS2, SULF1, IQSEC1, PTCD1, NSUN6, ACOT8, ZNF507, MAN2C1, MRPL50, DHX36, ARIH1, H2BC5, IGF1R, PRMT3, RIN3, SLU7, CEP78, INO80E, ERC1, TMEM45A, DNAJC12, SCLY, EXOC8, APOBEC3D,
QKI, ARHGAP12, ZNF385B, NCOA2, PCNP, MDK, ANGEL2, RNF103-CHMP3, AP1S1, MED6, RAB3A, H4C8, ARSA, BTRC, KAT7, TRIM23, STX16, GPSM1, CFAP298, TVP23B, TMSB4X, SAV1, BANF1, MBNL2, RUFY2,
CAPZB, CALD1, ANAPC5, FZD6, RESF1, ZSWIM7, COPB2, MTDH, PSPC1, TMEM128, TAGLN2, NFAT5, SLC38A2, MICOS10-NBL1, H4C9, LRRIQ3, KNSTRN, TEAD1, KMT2E, CDC50A, TERF1, PLA2G12A, YME1L1, MANF, MRPS28,
GPC6, MAP2K1, PRPS1, POU3F3, CFAP119, NHLRC2, MLEC, DTNA, FOXJ3, KHSRP, EXOSC2, CARNMT1, ATRNL1, GPC3, UMAD1, SLC24A1, NCOA6, SAP30, PDSS1, INSIG2, MICOS10, L3MBTL3, LRRC40, PPP4R3B, KRIT1,
H4C5, RAB5A, MFSD11, APOBEC3H, CENPP, HES1, SLC30A5, DNAJC14, MAP4K3, RPL7L1, KAT5, BOLA1, TMEM94, BANP, OIP5, TMUB2, BOC, TMEM263, UBE2R2, H4C6, DSC2, CCDC125, ALG3, HAUS6, ROBO1,
ARPP19, ZNF880, KMT5B, FOXD1, JADE3, MFGE8, NFATC3, ENTPD4, ZNF791, PDLIM7, EMG1, CTBP2, CCDC82, STMN1, VPS45, PGAM1, KBTBD7, DPM3, FKTN, THUMPD1, HK2, PAK1, CERS6, LUZP1, OSBPL2,
DHCR7, MAN1B1, ATF3, ALCAM, MORN1, H4C16, SCAF4, DHX15, CMAS, ENO2, RND3, ARV1, TOX4, LCLAT1, PCF11, IFT27, SLC10A7, SEZ6L2, HIPK2, ELP1, ADAM10, DCAF8, MAGOHB, RAB2B, MEF2C,
HSDL2, TANK, TVP23C, H4C2, PGM2, ECT2, ZFP91, RFX3, TVP23C-CDRT4, SAPCD2, SLC35B3, CCNL1, YAP1, SEC22B, MOK, MTREX, TRAPPC3, EXOSC8, NBL1, ITSN1, PPP2R2A, EXTL2, FPGT, QTRT2, SATB2,
H4C13, ACBD6, IKZF5, CAST, ATRIP, PDCD4, PDLIM5, KLHL13, CAPZA2, NDUFA2, ANKRD13C, DHX57, ZZZ3, NCBP1, TRRAP, PPRC1, RNF185, CASP2, CCDC34, KRAS, NFYC, PGAM4, HOXB3, TATDN2, TMEM39A,
APOBEC3F, SS18, GET1, CHMP2A, RBM10, TRAF3IP2, CCDC85C, H4C15, NAA16, ZNF48, LRRC34, APOBEC3B, DMXL1, PTCH1, DDX28, DDIT3, ZNF503, TASOR, RABGEF1, PTMA, MPZ, MYLIP, HPS3, H4C14, ATG3,
BPTF, PHC3, SCMH1, ILRUN
